# antigen processing and presentation of peptide antigen via MHC class II

Organism: Homo sapiens
Source: miEAA, miRPathDB GO Biological process mature

microRNAs (10):
hsa-miR-15b-5p, hsa-miR-4524b-5p, hsa-miR-497-5p, hsa-miR-4524a-5p, hsa-miR-503-5p, hsa-miR-15a-5p, hsa-miR-195-5p, hsa-miR-16-5p, hsa-miR-646, hsa-miR-34a-5p
